Structure: coxal tergal remotor muscle cell
Species: Drosophila melanogaster
Database: Alliance of Genome Resources curated wild-type expression
Description: Any muscle cell (FBbt:00005074) that is part of some coxal tergal remotor muscle (FBbt:00058897).
Identifier: FBbt:00003376
Synonyms: DVM II cell; muscle cell of tergal remotor of coxa
Parent terms: is a muscle cell of thoracic remotor muscle; is a muscle cell of adult mesothoracic leg muscle; is a dorsal ventral indirect flight muscle cell; is a muscle cell of leg muscle of body wall; part of coxal tergal remotor muscle

Genes expressed here (1):
- ewg (erect wing): (pupal stage P5(i), immunohistochemistry) PMID:9012497; (pupal stage P5(ii), immunohistochemistry) PMID:9012497; 4 more
